GO term: mitochondrion organization
Species: Rattus norvegicus
Database: Gene Ontology annotations
Description: A process that is carried out at the cellular level which results in the assembly, arrangement of constituent parts, or disassembly of a mitochondrion; includes mitochondrial morphogenesis and distribution, and replication of the mitochondrial genome as well as synthesis of new mitochondrial components.
Identifier: GO:0007005
Synonyms: mitochondria organization; mitochondrial biogenesis; mitochondrial organization; mitochondrion biogenesis; mitochondrion organisation
Parent terms: is a organelle organization
Child terms with annotated genes: mitochondrial fission (24); mitochondrial membrane organization (56); mitochondrial fusion (26); apoptotic mitochondrial changes (80); sperm mitochondrion organization (8); mitochondrial respiratory chain complex assembly (103); mitochondrial protein catabolic process (8); mitochondrial respirasome assembly (9)
Aspect: biological process
Evidence codes: IBA biological aspect of ancestor; IDA direct assay; IEA electronic annotation; IEP expression pattern; IMP mutant phenotype; ISO sequence orthology; ISS sequence or structural similarity

Genes annotated directly (29):
- Wasf1 (WASP family member 1): involved in, ISS; IEA; ISO
- Yme1l1 (YME1-like 1 ATPase): involved in, ISS; IBA; ISO
- Slc25a46 (solute carrier family 25, member 46): acts upstream of or within, ISO | involved in, IEA
- Htra2 (HtrA serine peptidase 2): acts upstream of or within, ISO | involved in, IEA; ISO
- Mfn1 (mitofusin 1): involved in, IMP PMID:19605646; IEA
- Dnm1l (dynamin 1-like): acts upstream of or within, ISO | involved in, IMP PMID:19605646; ISO
- Prnp (prion protein): involved in, IMP PMID:38078417
- Cdk5 (cyclin-dependent kinase 5): involved in, IMP PMID:28153522
- Msto1 (misato mitochondrial distribution and morphology regulator 1): involved in, IEA; IBA; ISO
- Fis1 (fission, mitochondrial 1): acts upstream of or within, ISO | involved in, IEA; ISO
- Fez1 (fasciculation and elongation protein zeta 1): involved in, IMP PMID:17173861
- Ppargc1a (PPARG coactivator 1 alpha): acts upstream of or within, ISO | involved in, IMP PMID:17099248; IEP PMID:21543634; IEP PMID:22633948; IMP PMID:22633948; 2 more
- Supv3l1 (Suv3 like RNA helicase): involved in, ISS; IEA; ISO
- Phb1 (prohibitin 1): involved in, IBA; ISO
- Vps13c (vacuolar protein sorting 13 homolog C): involved in, IBA; IEA; ISO
- Atad3a (ATPase family, AAA domain containing 3A): involved in, IBA; IEA; ISO
- Vps13d (vacuolar protein sorting 13 homolog D): involved in, IBA; IEA; ISO
- Tmem11 (transmembrane protein 11): involved in, IEA; ISS; ISO
- Cav2 (caveolin 2): acts upstream of or within, ISO | involved in, ISS
- Opa1 (OPA1, mitochondrial dynamin like GTPase): acts upstream of or within, ISO | involved in, IDA PMID:16778770; IMP PMID:19605646; ISS; IEA; 1 more
- Stoml2 (stomatin like 2): involved in, ISS; IBA; IEA; ISO
- Cxadr (CXADR cell adhesion molecule): acts upstream of or within, ISO | involved in, ISS
- Mfn2 (mitofusin 2): involved in, IMP PMID:18006463; IMP PMID:19605646; IEA
- Lonp1 (lon peptidase 1, mitochondrial): involved in, IEP PMID:10050756; IBA; IEA; ISO
- Dnaja3 (DnaJ heat shock protein family (Hsp40) member A3): acts upstream of or within, ISO | involved in, IBA
- Kif28 (kinesin family member 28): involved in, IDA PMID:21693574
- Capn10 (calpain 10): involved in, IMP PMID:22568896
- Phb2 (prohibitin 2): involved in, IBA; ISO
- Cep89 (centrosomal protein 89): involved in, IEA; IBA

Genes annotated directly: involved in, ISS; ISO (4):
- Mtm1 (myotubularin 1)
- Park7 (Parkinsonism associated deglycase)
- Pyroxd2 (pyridine nucleotide-disulphide oxidoreductase domain 2)
- Wdr81 (WD repeat domain 81)

Genes annotated directly: acts upstream of or within, ISO (62):
Cox10, Gimap6, Afg3l2, Cfh, Cryaa, Fbxo24, Opa3, Cp, Atp7a, Poldip2, Borcs5, Ccdc93, Slc22a5, Cert1, Polg2, Ptcd2, Abcc9, Ndufs6, Fam3a, Parp1, Epas1, Fxn, Fsip1, Dcaf11, Oma1,
Rab3a, Ssbp1, Nrf1, Sco1, Coq7, Pex5, Lipa, Tmem126b, Atg7, P2rx7, Man2a1, Mtfp1, Spg7, Bcl2l1, Epm2a, Htt, Ppif, Fmc1, Ctcf, Armcx3, Bcl2l13, Camkmt, Sesn2, Sharpin, Yy1,
Sod2, Pank2, Mfsd8, Bax, Selenon, Slirp, Tmem135, Gba1, Hmgcl, Abcg2, Mff, Col6a1

Genes annotated directly: involved in, ISO (24):
- Agtpbp1 (ATP/GTP binding carboxypeptidase 1)
- Sirt1 (sirtuin 1)
- Pkd1 (polycystin 1, transient receptor potential channel interacting)
- Cntnap1 (contactin associated protein 1)
- Pid1 (phosphotyrosine interaction domain containing 1)
- Enpp1 (ectonucleotide pyrophosphatase/phosphodiesterase 1)
- Mtfr2 (mitochondrial fission regulator 2)
- Adgrg6 (adhesion G protein-coupled receptor G6)
- Pum2 (pumilio RNA-binding family member 2)
- Bcs1l (BCS1 ubiquinol-cytochrome c reductase complex chaperone)
- Hsd17b10 (hydroxysteroid (17-beta) dehydrogenase 10)
- Stard7 (StAR-related lipid transfer domain containing 7)
- Vps54 (VPS54 subunit of GARP complex)
- Marcks (myristoylated alanine rich protein kinase C substrate)
- Ednra (endothelin receptor type A)
- Afg1l (AFG1 like ATPase)
- Gsk3b (glycogen synthase kinase 3 beta)
- Nipsnap2 (nipsnap homolog 2)
- Slc25a33 (solute carrier family 25 member 33)
- Cntnap2 (contactin associated protein 2)
- Plec (plectin)
- Sh3glb1 (SH3 domain -containing GRB2-like endophilin B1)
- Letmd1 (LETM1 domain containing 1)
- Prdx3 (peroxiredoxin 3)

Genes annotated directly: involved in, ISS (4):
Prkn Mup4l1 Proca1 Mtfr1

Genes annotated directly: involved in, IEA (8):
Mtch2, Rhot1, Rnf135, Chchd2l3, Rhot2, Mief1, Chchd2, Mtx3

Genes annotated directly: involved in, IEA; ISO (16):
- Myh14 (myosin heavy chain 14)
- Lrrk2 (leucine-rich repeat kinase 2)
- Tert (telomerase reverse transcriptase)
- Noa1 (nitric oxide associated 1)
- Edn1 (endothelin 1)
- Cluh (CLUH binding protein of NUMT mRNA)
- Fancg (FA complementation group G)
- Pink1 (PTEN induced kinase 1)
- Nubpl (NUBP iron-sulfur cluster assembly factor, mitochondrial)
- Pnpt1 (polyribonucleotide nucleotidyltransferase 1)
- Gabpb1 (GA binding protein transcription factor subunit beta 1)
- Lig3 (DNA ligase 3)
- Rab38 (RAB38, member RAS oncogene family)
- Rab29 (RAB29, member RAS oncogene family)
- Chchd10 (coiled-coil-helix-coiled-coil-helix domain containing 10)
- Mief2 (mitochondrial elongation factor 2)

Genes annotated directly: involved in, IBA (5):
Letm1, Vps13a, Phb1l2, Adck1, Letm2

Shown not to apply (2):
- Gba1 : involved in, ISO
- Hax1 (HCLS1 associated protein X-1): involved in, ISO

Further genes annotated to more specific terms (226):
AABR07005775.1 Acaa2 Acad9 Afg3l1 Agk Aifm1 Aifm2 Akt1 Aldh2 Apoo Apool Apool2 Atf2 Atg3 Atp23 Atp2a1 Atp5f1d Atpaf1 Atpaf2 Bad Bak1 Bbc3 Bcl2 Bcl2a1 Bcl2l10
Bcl2l11 Bcl2l2 Bid Bik Bloc1s2 Bnip3 Bnip3l Bok Camk2a Casp2 Ccar2 Ccdc188 Cck Cd24 Chchd3 Chchd4 Chchd4l1 Chchd6 Cibar1 Cln8 Cmc1 Coa3 Coa4 Coa6 Coa7
Coa8 Cox11 Cox14 Cox16 Cox17 Cox18 Cox19 Cox20 Cox7a2l Dap3 Ddhd1 Dmac1 Dmac2 Dnajc11 Dram1 Ecsit ENSRNOG00000062467 ENSRNOG00000065699 ENSRNOG00000070717 Erbb4 Eya2 Fastkd3 Foxred1 Fundc1 Gclm
Gdap1 Ggct Ggnbp1 Ghitm Gtpbp8 Higd1a Higd1al1 Higd1c Higd2a Higd2al1 Hk2 Hspd1 Hspd1l1 Immp2l Immt Jtb Jun LOC120093241 LOC120094797 LOC120101654 Lpin1 Lyrm2 Lyrm7 Maip1 Map3k1
Mapk9 Mcl1 Micos10 Micos13 Miga1 Miga2 Mims1 Mir106a Mir17 Mir29a Mir29b-3 Mir29b1 Mir29b2 Mir361 Moap1 mt-Nd1 mt-Nd2 mt-Nd4 mt-Nd5 mt-Nd6 Mtch1 Mtfr1l Mtln Mtx1 Mul1
Myc Naif1 Ndufa13 Ndufa6 Ndufaf1 Ndufaf2 Ndufaf3 Ndufaf4 Ndufaf5 Ndufaf6 Ndufaf7 Ndufaf8 Ndufc2 Ndufs1 Ndufs2 Ndufs3 Ndufs4 Ndufs5 Ndufs7 Ndufs8 Nectin2 Nme3 Nol3 Nptx1 Nsun7
Ociad2 Oxa1l Parl Pet100 Pet117 Pim2 Pisd Pld6 Plscr3 Pmaip1 Pnkd Ppm1k Ppp2cb Ppp2r2b Prelid3b Ptpmt1 Rab5if Rcc1l Rnf7 Romo1 Samm50 Sdhaf1 Sdhaf2 Sdhaf3 Sdhaf4
Septin4 Sfn Sirt3 Slc25a4 Slc71a1 Smad3 Smim20 Snca Spata18 Spata19 Stmp1 Stpg1 Surf1 Taco1 Tafazzin Tfam Them4 Thg1l Timm10 Timm10b Timm13 Timm21 Timm22 Timm29 Timm50
Timm8a1 Timm9 Timmdc1 Tmem126a Tmem186 Tmem223 Tmem242 Tmem70 Tomm22 Tomm40 Tomm70 Tp53 Tp73 Trabd Ttc19 Ucp2 Uqcc1 Uqcc2 Uqcc3 Uqcc4 Uqcc5 Uqcc6 Uqcrfs1 Usp30 Vdac2
Vps35
